Organism: Danio rerio
Source: Alliance of Genome Resources disease annotations
Evidence codes: IEA electronic annotation

Associated genes (1):
- mtpap (mitochondrial poly(A) polymerase): implicated via orthology, IEA based on MTPAP (Hsa)

Disease: spastic ataxia 4
A spastic ataxia that is characterized by cerebellar ataxia, spasticity, dysarthria and optic atrophy, has material basis in homozygous mutation in the MTPAP gene on chromosome 10p11.
Identifier: DOID:0050943
Synonyms: MTPAP-RELATED CONDITION; spastic ataxia 4, autosomal recessive; SPAX4
Parent terms: is a autosomal recessive disease; is a spastic ataxia
